Organism: Mus musculus
Source: CellMarker 2.0
Tissue: Brain
Condition: Glioblastoma

Marker genes (2):
- Cx3cr1 (C-X3-C motif chemokine receptor 1): experiment (PMID 32764562)
- MHCII: experiment (PMID 32764562)

Cell type: Activated microglial cell, Brain, Glioblastoma
Papers: Immune phenotyping of diverse syngeneic murine brain tumors identifies immunologically distinct types. Nature communications 2020 (PMID 32764562)
